Gene list: rod spherule
Species: Homo sapiens
Database: Harmonizome dataset COMPARTMENTS Text-mining Protein Localization Evidence Scores
Description: A specialized neuron projection which is the site of synaptic transmission produced by retinal rod cells. Rod spherules are small round enlargements of the axon (3-5 micrometers diameter) or even extensions of the cell body. (Gene Ontology, GO_0044317)
Set type: cellular component
Association: protein-cellular component associations from automated text-mining of biomedical literature
Measurement: association by text-mining

Genes (49):
- CPLX4 (complexin 4)
- IQSEC3 (IQ motif and Sec7 domain ArfGEF 3)
- IQSEC1 (IQ motif and Sec7 domain ArfGEF 1)
- GRIA4 (glutamate ionotropic receptor AMPA type subunit 4)
- CPLX3 (complexin 3)
- BSN (bassoon presynaptic cytomatrix protein)
- IQSEC2 (IQ motif and Sec7 domain ArfGEF 2)
- RGS11 (regulator of G protein signaling 11)
- GJD2 (gap junction protein delta 2)
- TRPM1 (transient receptor potential cation channel subfamily M member 1)
- ANO2 (anoctamin 2)
- CSAD (cysteine sulfinic acid decarboxylase)
- ARR3 (arrestin 3)
- CNGA3 (cyclic nucleotide gated channel subunit alpha 3)
- GRM2 (glutamate metabotropic receptor 2)
- DPEP1 (dipeptidase 1)
- CNR1 (cannabinoid receptor 1)
- ASMT (acetylserotonin O-methyltransferase)
- RGS7 (regulator of G protein signaling 7)
- SHANK1 (SH3 and multiple ankyrin repeat domains 1)
- CPLX1 (complexin 1)
- GJA8 (gap junction protein alpha 8)
- VSX2 (visual system homeobox 2)
- PRKAR2B (protein kinase cAMP-dependent type II regulatory subunit beta)
- HCN4 (hyperpolarization activated cyclic nucleotide gated potassium channel 4)
- POU4F1 (POU class 4 homeobox 1)
- SLC17A6 (solute carrier family 17 member 6)
- GRM7 (glutamate metabotropic receptor 7)
- SLC17A7 (solute carrier family 17 member 7)
- ESCO2 (establishment of sister chromatid cohesion N-acetyltransferase 2)
- SLC17A8 (solute carrier family 17 member 8)
- GRIK1 (glutamate ionotropic receptor kainate type subunit 1)
- CALB1 (calbindin 1)
- CAPNS1 (calpain small subunit 1)
- ANO1 (anoctamin 1)
- FAAH (fatty acid amide hydrolase)
- DLG3 (discs large MAGUK scaffold protein 3)
- DAG1 (dystroglycan 1)
- STX4 (syntaxin 4)
- IRS2 (insulin receptor substrate 2)
- SLC1A3 (solute carrier family 1 member 3)
- GOT1 (glutamic-oxaloacetic transaminase 1)
- GPHN (gephyrin)
- DMD (dystrophin)
- GOT2 (glutamic-oxaloacetic transaminase 2)
- GRM5 (glutamate metabotropic receptor 5)
- DLL1 (delta like canonical Notch ligand 1)
- GRIN2B (glutamate ionotropic receptor NMDA type subunit 2B)
- TH (tyrosine hydroxylase)
